actin rod assembly (GO:0031247)
Homo sapiens, miEAA, GO Annotations indirect mature

microRNAs (85):
- hsa-miR-4262
- hsa-miR-4433a-3p
- hsa-miR-510-5p
- hsa-miR-181d-5p
- hsa-miR-181c-5p
- hsa-miR-6086
- hsa-miR-377-5p
- hsa-miR-181b-5p
- hsa-miR-4662a-5p
- hsa-miR-484
- hsa-miR-324-5p
- hsa-miR-3121-3p
- hsa-miR-6824-5p
- hsa-miR-25-3p
- hsa-miR-3664-3p
- hsa-miR-192-5p
- hsa-miR-3123
- hsa-miR-4480
- hsa-miR-433-3p
- hsa-miR-613
- hsa-miR-128-3p
- hsa-miR-6132
- hsa-miR-335-5p
- hsa-miR-1909-3p
- hsa-miR-3929
- hsa-miR-5703
- hsa-miR-6511a-5p
- hsa-miR-582-5p
- hsa-miR-223-3p
- hsa-miR-665
- hsa-miR-455-3p
- hsa-miR-1-3p
- hsa-miR-4695-5p
- hsa-miR-6125
- hsa-miR-3915
- hsa-miR-658
- hsa-miR-4768-3p
- hsa-miR-6732-5p
- hsa-miR-4478
- hsa-miR-15a-5p
- hsa-miR-4649-3p
- hsa-miR-25-5p
- hsa-miR-3175
- hsa-miR-101-3p
- hsa-miR-6805-5p
- hsa-miR-331-3p
- hsa-miR-95-5p
- hsa-miR-6770-5p
- hsa-miR-485-5p
- hsa-miR-4450
- hsa-miR-7160-5p
- hsa-miR-6722-3p
- hsa-miR-302f
- hsa-miR-148a-3p
- hsa-miR-6884-5p
- hsa-miR-3179
- hsa-miR-4516
- hsa-miR-6789-5p
- hsa-miR-152-3p
- hsa-miR-6836-5p
- hsa-miR-3919
- hsa-miR-218-5p
- hsa-miR-130b-3p
- hsa-miR-1827
- hsa-miR-4434
- hsa-miR-3154
- hsa-miR-512-5p
- hsa-miR-6516-5p
- hsa-miR-1910-3p
- hsa-miR-219b-3p
- hsa-miR-4468
- hsa-miR-5692a
- hsa-miR-4272
- hsa-miR-7154-5p
- hsa-miR-3928-3p
- hsa-miR-4278
- hsa-miR-148b-3p
- hsa-miR-206
- hsa-miR-181a-5p
- hsa-miR-16-5p
- hsa-miR-6878-5p
- hsa-miR-6499-3p
- hsa-miR-92a-3p
- hsa-miR-4716-3p
- hsa-miR-6794-5p
